Organism: Homo sapiens
Source: Harmonizome dataset GO Biological Process Annotations 2015
Set type: biological process

Genes (17):
CD74, GLI3, MINK1, GATA3, SHH, ITPKB, SRF, CD3D, FAS, DOCK2, JAG2, CD3E, STK11, CCR7, ZAP70, CD28, CARD11

Gene list: thymic t cell selection
The process of T cell selection that occurs in the thymus. (Gene Ontology, GO_0045061)
Link: http://amigo.geneontology.org/amigo/term/GO:0045061
